Organism: Mus musculus
Source: Gene Ontology annotations
Aspect: molecular function
Evidence codes: IBA biological aspect of ancestor; IDA direct assay; IEA electronic annotation; ISO sequence orthology

Genes annotated directly (2):
- Nherf1 (NHERF family PDZ scaffold protein 1): enables, IDA PMID:20200151
- Dnajc14 (DnaJ heat shock protein family (Hsp40) member C14): enables, IBA; ISO; IEA

Further genes annotated to more specific terms (24):
- Agtr1a
- Arrb2 (arrestin, beta 2)
- Atp1a3 (ATPase, Na+/K+ transporting, alpha 3 polypeptide)
- Cav2 (caveolin 2)
- Clic6 (chloride intracellular channel 6)
- Dlg4 (discs large MAGUK scaffold protein 4)
- Dnm1 (dynamin 1)
- Dnm2 (dynamin 2)
- Drd1
- Drd3
- Gna12 (guanine nucleotide binding protein, alpha 12)
- Gna13 (guanine nucleotide binding protein, alpha 13)
- Gnai1 (G protein subunit alpha i1)
- Gnas (GNAS complex locus)
- Grin2b
- Grk3
- Nsf (N-ethylmaleimide sensitive fusion protein)
- Palm (paralemmin)
- Ppp1r1b (protein phosphatase 1, regulatory inhibitor subunit 1B)
- Ppp1r9b (protein phosphatase 1, regulatory subunit 9B)
- Ptger1
- Ptpn11 (protein tyrosine phosphatase, non-receptor type 11)
- Snx5 (sorting nexin 5)
- Vps35 (VPS35 retromer complex component)

GO term: dopamine receptor binding
Binding to a dopamine receptor.
Identifier: GO:0050780
Parent terms: is a G protein-coupled receptor binding
Child terms with annotated genes: D1 dopamine receptor binding (14); D2 dopamine receptor binding (7); D3 dopamine receptor binding (4); D4 dopamine receptor binding (2); D5 dopamine receptor binding (3)
